GO term: mitochondrial seryl-tRNA aminoacylation
Species: Caenorhabditis elegans
Database: Gene Ontology annotations
Description: The process of coupling serine to seryl-tRNA in a mitochondrion, catalyzed by seryl-tRNA synthetase. In tRNA aminoacylation, the amino acid is first activated by linkage to AMP and then transferred to either the 2'- or the 3'-hydroxyl group of the 3'-adenosine residue of the tRNA.
Identifier: GO:0070158
Parent terms: is a seryl-tRNA aminoacylation; is a tRNA aminoacylation for mitochondrial protein translation
Aspect: biological process
Evidence codes: IBA biological aspect of ancestor

Genes annotated directly (2):
- K03B4.1 (Seryl-tRNA synthetase): involved in, IBA
- sars-2 (serine--tRNA ligase): involved in, IBA
